# Response to Reactive Oxygen Species (GO:0000302)

Organism: Homo sapiens
Source: Enrichr library GO Biological Process 2026
Set type: genes annotated to a Gene Ontology biological process
Resource: http://www.geneontology.org/

Genes (61):
- ADAM9 (ADAM metallopeptidase domain 9)
- AGAP3 (ArfGAP with GTPase domain, ankyrin repeat and PH domain 3)
- AMBP (alpha-1-microglobulin/bikunin precursor)
- APOD (apolipoprotein D)
- APOE (apolipoprotein E)
- ATM (ATM serine/threonine kinase)
- CAMKK2 (calcium/calmodulin dependent protein kinase kinase 2)
- CAT (catalase)
- COA8 (cytochrome c oxidase assembly factor 8)
- CRYGD (crystallin gamma D)
- ERCC6L2 (ERCC excision repair 6 like 2)
- FER (FER tyrosine kinase)
- FOS (Fos proto-oncogene, AP-1 transcription factor subunit)
- FOXP3 (forkhead box P3)
- FYN (FYN proto-oncogene, Src family tyrosine kinase)
- GPR37 (G protein-coupled receptor 37)
- GPR37L1 (G protein-coupled receptor 37 like 1)
- GPX1 (glutathione peroxidase 1)
- GSTP1 (glutathione S-transferase pi 1)
- HBA1 (hemoglobin subunit alpha 1)
- HBB (hemoglobin subunit beta)
- HIF1A (hypoxia inducible factor 1 subunit alpha)
- HMOX1 (heme oxygenase 1)
- HP (haptoglobin)
- HYAL1 (hyaluronidase 1)
- HYAL2 (hyaluronidase 2)
- LRRK2 (leucine rich repeat kinase 2)
- MAPK8 (mitogen-activated protein kinase 8)
- MAPK9 (mitogen-activated protein kinase 9)
- MAPT (microtubule associated protein tau)
- MMP3 (matrix metallopeptidase 3)
- MT3 (metallothionein 3)
- OGG1 (8-oxoguanine DNA glycosylase)
- PDGFRA (platelet derived growth factor receptor alpha)
- PDK2 (pyruvate dehydrogenase kinase 2)
- PEX10 (peroxisomal biogenesis factor 10)
- PEX12 (peroxisomal biogenesis factor 12)
- PEX13 (peroxisomal biogenesis factor 13)
- PEX14 (peroxisomal biogenesis factor 14)
- PEX2 (peroxisomal biogenesis factor 2)
- PEX5 (peroxisomal biogenesis factor 5)
- PJVK (pejvakin)
- PKD2 (polycystin 2, transient receptor potential cation channel)
- PLK3 (polo like kinase 3)
- PRDX3 (peroxiredoxin 3)
- PRDX5 (peroxiredoxin 5)
- PTPRK (protein tyrosine phosphatase receptor type K)
- PTPRN (protein tyrosine phosphatase receptor type N)
- PXN (paxillin)
- RLIG1 (RNA 5'-phosphate and 3'-OH ligase 1)
- ROMO1 (reactive oxygen species modulator 1)
- RPS3 (ribosomal protein S3)
- S100A7 (S100 calcium binding protein A7)
- SIRT1 (sirtuin 1)
- SLC8A1 (solute carrier family 8 member A1)
- SOD1 (superoxide dismutase 1)
- SRC (SRC proto-oncogene, non-receptor tyrosine kinase)
- TET1 (tet methylcytosine dioxygenase 1)
- TPM1 (tropomyosin 1)
- TXNRD2 (thioredoxin reductase 2)
- UCP1 (uncoupling protein 1)
